Organism: Mus musculus (genes given as human orthologs)
Source: ChEA3, ENCODE ChIP-seq library
Content: genes bound by the factor in one ENCODE ChIP-seq experiment

Putative targets (1691):
AAAS, AAGAB, AAR2, AARS1, ABCB10, ABCB8, ABCC1, ABCC5, ABCE1, ABCF1, ABCF3, ABHD5, ACAA2, ACAP1, ACAP2, ACD, ACOT9, ACOX3, ACP6, ACSF3, ACSL1, ACTG1, ACTR10, ACTR6, ADCK1,
ADCK2, ADI1, ADIPOR1, ADPRH, AFG1L, AFG2B, AGK, AGPAT5, AHCY, AIM2, AIMP1, AIMP2, AIP, AKAP1, AKAP9, ALDH18A1, ALDH1A1, ALG10B, ALG12, ALG13, ALOX5AP, AMDHD2, AMIGO3, AMN1, AMZ2,
ANAPC10, ANAPC16, ANKFY1, ANKRD16, ANKRD26, ANKRD27, ANLN, ANP32E, ANXA11, ANXA7, AP1M1, AP3B1, AP4S1, AP5M1, APBA3, APBB3, APEX2, API5, APLP2, APOO, APTX, ARAF, ARF4, ARFGAP2, ARFRP1,
ARHGAP1, ARHGAP12, ARHGAP25, ARHGAP30, ARHGAP45, ARHGAP9, ARHGDIA, ARHGEF33, ARHGEF9, ARID5A, ARL14EP, ARL15, ARL16, ARL6IP4, ARL6IP5, ARMC10, ARMCX5, ARNT, ARRDC3, ARSK, ASIC4, ASNS, ASNSD1, ATAD1, ATAT1,
ATF4, ATF6, ATG14, ATG2B, ATG3, ATG4B, ATG7, ATL2, ATOX1, ATP5F1A, ATP5PD, ATP5PO, ATP6AP1, ATP6AP2, ATP6V1F, ATP6V1G1, ATP6V1H, ATP7A, ATP9B, ATRIP, ATRX, ATXN10, ATXN3, ATXN7, ATXN7L1,
AUH, AURKAIP1, AURKB, B4GALT3, B9D2, BACH1, BAG3, BANF1, BATF, BAX, BBS2, BBS9, BCAP31, BCAS3, BCDIN3D, BCKDK, BECN1, BET1, BID, BIRC3, BLOC1S6, BNIP1, BOLA1, BPI, BRAT1,
BRD3, BRDT, BRF2, BRK1, BRWD1, BTG2, BZW1, C12orf57, C1GALT1C1, C2CD2, CACFD1, CACTIN, CACUL1, CAGE1, CANT1, CARHSP1, CASD1, CATSPER2, CBFA2T3, CBR1, CBX6, CBY1, CCDC107, CCDC127, CCDC134,
CCDC137, CCDC167, CCDC174, CCDC18, CCDC22, CCDC32, CCDC57, CCDC62, CCDC71L, CCDC74A, CCDC85B, CCDC88B, CCHCR1, CCND2, CCNF, CCNO, CCT5, CCT6B, CCZ1, CD164, CD274, CD2AP, CD2BP2, CD47, CDC25B,
CDC40, CDC42EP2, CDC42SE2, CDC45, CDC50A, CDC5L, CDCA2, CDCA4, CDCA8, CDH24, CDK10, CDK5RAP2, CDKL5, CDKN1C, CEBPA, CEBPB, CENPE, CEP120, CEP128, CEP192, CEP20, CEP250, CFAP210, CFAP36, CFP,
CHAC1, CHAF1A, CHAF1B, CHCHD3, CHCHD5, CHD6, CHERP, CHM, CHMP1A, CHMP1B, CHP1, CHRAC1, CHRM4, CHST12, CIAO1, CIAO3, CINP, CKS1B, CKS2, CLCN5, CLDN12, CLIC4, CLN8, CLNS1A, CLSTN3,
CMAS, CMC2, CNIH1, CNOT2, CNP, CNST, CNTRL, CNTROB, COA4, COA7, COG2, COG5, COLGALT1, COMMD1, COMMD4, COMTD1, COPG1, COPS5, COPS7B, COPS9, COQ10B, COQ3, COQ8A, COQ8B, CORO7,
COTL1, COX10, COX6B1, COX6B2, COX6C, COX7A2L, CPNE1, CPSF1, CR1L, CREBZF, CREG1, CRKL, CRTC2, CSF2RB, CSF2RBP1, CSNK1D, CSNK1G3, CST3, CST7, CSTB, CTH, CTNNB1, CTNNBL1, CTNND1, CTR9,
CTSC, CTTN, CWC15, CWF19L2, CXXC1, CYC1, CYFIP1, CYP51A1, CYTH4, DAD1, DALRD3, DBP, DBT, DCAF5, DCLRE1B, DCP1A, DCXR, DDB2, DDHD2, DDIT3, DDX1, DDX17, DDX41, DDX47, DDX5,
DDX51, DDX54, DDX55, DDX56, DDX59, DESI2, DGKQ, DHCR24, DHRS7, DHX16, DHX30, DHX34, DHX38, DHX58, DHX9, DIABLO, DLAT, DLEU2, DMAP1, DNA2, DNAAF19, DNAAF4, DNAJB12, DNAJC1, DNAJC17,
DNAJC18, DNAJC19, DNPH1, DOCK2, DOHH, DPCD, DPH3, DPH5, DPH6, DPM1, DPP3, DPP7, DRAP1, DSN1, DTX2, DUS2, DUS4L, DUSP11, DUSP14, DUSP18, DXO, DYNC1H1, DYNLRB1, DYNLT2B, EAF2,
ECM1, ECSIT, ECT2, EDA, EDC3, EDC4, EDEM2, EEF1AKMT1, EEF1AKMT2, EEF2K, EEFSEC, EGLN3, EGR1, EHD3, EIF1, EIF1AX, EIF2AK1, EIF2AK2, EIF2AK4, EIF2B1, EIF2B3, EIF2B5, EIF2D, EIF2S1, EIF3D,
EIF3I, EIF3L, EIF4A3, EIF5, ELAC2, ELP2, ELP4, ELP6, EMC10, EMC7, EME1, EME2, EMILIN2, EML6, ENGASE, ENKD1, ENTPD4, ENTPD6, ENTR1, ENY2, EPHX1, EPM2A, EPN2, ERCC4, ERCC6,
ERGIC2, ERGIC3, ERI2, ERMAP, ERRFI1, ESD, ESPL1, ESPNL, EWSR1, EXD1, EXO1, EXO5, EXOC6B, EXOC8, EXOG, EXOSC1, EXOSC4, EXOSC5, EXOSC6, EXOSC7, EXOSC8, EXOSC9, FADS1, FADS2, FAF2,
FAHD2A, FAIM, FAM111A, FAM120B, FAM156A, FAM161B, FAM171A2, FAM185A, FAM229B, FAM32A, FAM89B, FANCA, FANCB, FANCI, FASTK, FASTKD5, FBF1, FBRSL1, FBXL20, FBXO21, FBXO22, FBXO34, FBXO38, FBXO4, FBXO46,
FBXW5, FCER1A, FCF1, FCGR2B, FDX1, FDXACB1, FGFBP3, FIGNL1, FIS1, FITM2, FIZ1, FKBP11, FKBP14, FKBP15, FLAD1, FLVCR1, FMO5, FN3KRP, FOCAD, FOS, FOXC2, FOXO1, FOXRED1, FOXRED2, FPGS,
FPGT, FRA10AC1, FRG1, FUBP3, FUCA2, FUNDC2, FUT8, FUZ, FXN, GAA, GABARAP, GABPB2, GADD45B, GALK1, GALK2, GALNS, GALNT1, GALNT4, GBA1, GBA2, GBE1, GBF1, GCAT, GCC1, GCDH,
GCH1, GDF15, GDPD1, GEMIN7, GET1, GFM1, GFPT2, GFUS, GGCT, GGNBP1, GHDC, GINS1, GLA, GLMN, GLO1, GLT8D1, GLUL, GLYR1, GMPPB, GNAI2, GNB2, GNG5, GNPDA2, GNPTG, GOLGA3,
GOLGA5, GORASP2, GOSR2, GOT1, GPATCH11, GPCPD1, GPHRB, GPN3, GPR107, GPR132, GPRASP1, GPS1, GPSM3, GPX4, GRAMD2A, GRIPAP1, GRN, GRPEL1, GSKIP, GSR, GSS, GSTA4, GSTCD, GTF2B, GTF2F2,
GTF2H3, GTF2H5, GTF2I, GTF3C1, GTSE1, GYPC, GYS1, H1-5, H2AC21, H2AJ, H2BP2, H3-3A, H3-3B, H3C10, H3C11, H4C12, H4C14, H6PD, HACD3, HADHB, HAGHL, HARBI1, HARS2, HAUS5, HAUS6,
HAUS8, HAX1, HBP1, HCFC1R1, HDAC8, HDC, HDDC2, HDDC3, HDGF, HEATR3, HELZ, HELZ2, HEMK1, HERC2, HERC4, HES6, HEXIM2, HGH1, HGSNAT, HIF1AN, HIGD2A, HINT3, HM13, HMG20A, HMGB1,
HMGN5, HNRNPA3, HNRNPH1, HORMAD2, HSD17B12, HSD17B8, HSPBP1, HSPH1, HTATSF1, HYAL1, HYI, IARS1, ICAM2, ID3, IDH3B, IFI27L1, IFITM2, IFNAR2, IFT140, IFT20, IFT38, IFT74, IFT80, IGF2R, IGHMBP2,
IK, IKBKE, IKBKG, IL17RA, IL18, IL1R1, IL1RAP, IL27RA, IL5RA, ILKAP, IMMP1L, IMP4, IMPDH2, INCA1, ING4, INIP, INPP5E, INSIG1, INTS10, INTS11, INTS6L, IPO8, IPO9, IQCC, IRAK1,
IRAK1BP1, IREB2, IRF1, IRF2BP1, IRF2BPL, IRGQ, ISG15, ISOC1, ISY1, ITCH, ITGB3BP, ITM2C, ITPRIPL1, JAGN1, JAK1, JMJD6, JOSD2, JPX, JUNB, KAT2A, KATNAL2, KBTBD3, KCNK5, KCTD5, KDM2A,
KDM5B, KDM5D, KHK, KHNYN, KIF20A, KIF24, KIF2C, KLF3, KLF6, KLHL12, KLHL20, KLHL21, KLHL27, KLHL28, KPTN, KRTCAP2, KTI12, KYAT3, LACTB, LAIR1, LAMB2, LAMP2, LAMTOR2, LANCL1, LBR,
LENG1, LENG8, LENG9, LETM2, LETMD1, LHPP, LIMS1, LIN37, LIN9, LIPA, LLGL2, LMBRD1, LMF1, LMNB2, LPIN1, LPXN, LRCH3, LRRC27, LRRC45, LRRC49, LRRC58, LRRIQ3, LSM14B, LSM2, LSM3,
LSM4, LSM7, LTC4S, LTN1, LUC7L, LY6K, LY96, LYPLA1, LYRM2, LZTFL1, M6PR, MAD2L1BP, MAD2L2, MAFF, MAFK, MAGEB3, MAGOH, MALSU1, MAN2B1, MANBA, MANBAL, MANEA, MAP2K3, MAP2K4, MAP3K11,
MAPK8IP3, MAPKAPK3, MARCKSL1, MARS1, MARVELD1, MAST3, MASTL, MAT2A, MBIP, MBLAC1, MBNL2, MBTPS1, MCCC1, MCM3, MCM3AP, MCM8, MCRIP2, MCU, MDC1, MDM4, MEAF6, MECR, MED1, MED16, MED18,
MED21, MED23, MED24, MED27, MED28, MEF2B, METTL4, METTL8, MFF, MGA, MGAT5, MICOS10, MIDN, MIER1, MIIP, MINDY3, MIPOL1, MIR484, MIR718, MIS12, MITD1, MIX23, MKI67, MLF2, MLH3,
MLST8, MMAB, MMS22L, MMUT, MNS1, MOCOS, MOK, MON1A, MORC3, MORN2, MPI, MPP7, MPV17, MRM2, MRPL1, MRPL10, MRPL21, MRPL24, MRPL27, MRPL28, MRPL3, MRPL34, MRPL49, MRPL54, MRPL58,
MRPL9, MRPS10, MRPS16, MRPS17, MRPS18A, MRPS2, MRPS22, MRPS34, MRPS5, MTCH1, MTCP1, MTERF4, MTFR2, MTG2, MTHFR, MTIF2, MTMR2, MTMR6, MTRR, MTSS1, MTX3, MVB12B, MXI1, MYB, MYG1,
MYH10, MYL12B, MYL6, MYLIP, MYO1G, MYSM1, N4BP2L2, NAA38, NABP1, NACA, NADSYN1, NAGPA, NASP, NAT10, NAT9, NAXD, NCAPH, NCBP1, NCF1, NCF4, NCKAP1L, NCKIPSD, NCOA4, NDC1, NDC80,
NDRG1, NDRG2, NDST2, NDUFA1, NDUFA10, NDUFA2, NDUFA3, NDUFA9, NDUFAB1, NDUFAF3, NDUFB2, NDUFB3, NDUFC1, NDUFS5, NDUFS6, NECAP1, NECAP2, NEK1, NEK2, NELFB, NELFE, NEMP2, NEU1, NEU3, NEURL3,
NFS1, NFX1, NFYA, NGLY1, NGRN, NIFK, NIN, NIPSNAP3B, NISCH, NIT1, NLGN2, NLRP10, NME6, NME7, NMNAT1, NNT, NOC4L, NOL11, NOL8, NPM3, NPRL2, NPRL3, NRDE2, NRIP1, NSDHL,
NSFL1C, NSRP1, NT5C, NT5C3A, NT5M, NTAQ1, NTMT1, NTPCR, NUBP2, NUBPL, NUCB1, NUDC, NUDCD2, NUDT1, NUDT13, NUDT5, NUDT8, NUF2, NUFIP1, NUP107, NUP155, NUP43, NUP62, NUPR1, NXT2,
OCIAD1, ODF2L, OPA3, ORC3, ORMDL1, OSBPL11, OSBPL7, OSGEP, OSGEPL1, OTUD6B, OTUD7B, OXNAD1, P2RY4, PABPC1, PAFAH1B3, PAICS, PAK1, PALB2, PANK1, PAPOLG, PAQR8, PARD6A, PARK7, PARM1, PARP10,
PARP11, PAX9, PBDC1, PBK, PCCA, PCGF1, PCID2, PCIF1, PCNT, PCNX4, PCSK9, PDCD11, PDCD2L, PDCD6, PDCD7, PDCL3, PDF, PDHB, PDIA2, PDIA4, PDIA6, PDK3, PDLIM7, PDRG1, PDSS2,
PDZD11, PEPD, PET100, PEX1, PEX11B, PEX14, PEX19, PEX7, PF4, PFDN2, PGAM5, PGAP3, PGF, PGGHG, PGM1, PGM3, PGPEP1, PGRMC1, PGS1, PHB1, PHETA2, PHLDB3, PHPT1, PIGA, PIGF,
PIGH, PIGK, PIGO, PIGT, PIK3IP1, PIM2, PIN1, PISD, PITRM1, PKD1, PKD1L3, PKLR, PLA2G15, PLA2G1B, PLAA, PLAU, PLEKHA4, PLEKHB2, PLEKHO2, PLGRKT, PLK1, PLOD1, PLOD3, PLS3, PLSCR3,
PMPCA, PMS1, PNPLA8, PNPT1, POFUT1, POGLUT2, POLA1, POLD2, POLE4, POLK, POLL, POLN, POLR1C, POLR1H, POLR2D, POLR2I, POLR2K, POLR3A, POLR3B, POLR3C, POLR3F, POLR3GL, POP4, PPCDC, PPIE,
PPIH, PPIL1, PPIL3, PPP1R12B, PPP1R14A, PPP1R18, PPP1R1B, PPP2R2A, PPP4R3A, PPP4R3B, PPT1, PQBP1, PRC1, PRDX1, PREB, PRELID2, PRIM1, PRKAG2, PRKCA, PRKN, PRKRIP1, PRNP, PRPF38B, PRPF4, PRPF6,
PRR14L, PRRC2C, PRSS41, PSENEN, PSMA1, PSMA2, PSMA6, PSMB4, PSMB6, PSMB7, PSMC4, PSMD2, PSMD5, PSMD8, PSMD9, PSME2, PSME3, PSME3IP1, PSPC1, PTGR2, PTPN13, PTPN18, PTPN9, PTPRA, PTPRCAP,
PTRHD1, PUF60, PUM1, PUS1, PUS3, PUSL1, PWWP3B, QTGAL, QTRT2, RAB10, RAB23, RAB2B, RAB33B, RAB5A, RAB8A, RABIF, RABL3, RAD50, RAD51C, RAD9A, RAD9B, RALB, RALGAPA1, RANBP10, RANBP6,
RARS2, RASSF5, RAVER1, RBL1, RBM12, RBM19, RBM22, RBM3, RBM34, RBM41, RBM5, RBM8A, RBSN, RBX1, RC3H1, RCE1, RECQL4, RECQL5, REEP4, RELA, RENBP, RETSAT, RFNG, RFWD3, RGCC,
RGS14, RGS18, RGS19, RHAG, RHBDD1, RHEBL1, RHOV, RING1, RINT1, RIOK2, RIPK3, RMDN1, RMDN3, RMND5B, RNASEH1, RNASEH2C, RND1, RNF103, RNF169, RNF181, RNF187, RNF216, RNF25, RNFT1, RNU12,
ROM1, ROMO1, RPA3, RPAP3, RPL14, RPL18A, RPL19, RPL35A, RPL36, RPL4, RPL7, RPLP2, RPP38, RPPH1, RPS13, RPS15, RPS18, RPS8, RPS9, RPUSD2, RPUSD4, RRM1, RRM2, RRP36, RSBN1,
RSL24D1, RSRC1, RSRC2, RSU1, RTEL1, RTKN2, RUNX3, RUVBL1, S100A4, SAC3D1, SAMHD1, SAMM50, SAR1B, SARNP, SARS2, SBNO2, SCAP, SCARNA2, SCCPDH, SCFD1, SCPEP1, SDAD1, SDC1, SDCCAG8, SDHA,
SDHAF1, SDHC, SEC13, SEC22A, SEC22B, SEC23B, SEC24C, SEC31A, SECISBP2, SEL1L, SELENBP1, SELENOK, SELENOM, SELENOS, SELENOW, SEMA3G, SENP3, SENP5, SEPHS2, SEPSECS, SERINC1, SERTAD2, SETDB2, SF3B1, SF3B2,
SFXN5, SGO1, SGPP1, SH3BGRL, SHKBP1, SHMT1, SHOC2, SIGLEC5, SIN3B, SIRAL1, SIRT1, SIRT4, SIRT7, SLC10A3, SLC12A7, SLC1A5, SLC22A4, SLC25A10, SLC25A12, SLC25A14, SLC25A19, SLC25A21, SLC25A33, SLC25A53, SLC29A3,
SLC2A3, SLC2A8, SLC30A1, SLC30A10, SLC30A5, SLC30A6, SLC35A1, SLC35A2, SLC35D4, SLC35F6, SLC38A2, SLC39A1, SLC39A13, SLC39A7, SLC4A11, SLC51A, SLC52A2, SLC61A1, SLC66A1, SLC66A2, SLC67A1, SLC67A2, SLC6A8, SLC71A1, SLC75A1,
SLC7A6OS, SLC7A8, SLC9A8, SLU7, SMAD6, SMAD7, SMARCA2, SMARCB1, SMARCD2, SMCHD1, SMIM11, SMIM12, SMO, SMPD4, SMTN, SMUG1, SMYD3, SMYD5, SNAP23, SNAPC3, SNAPIN, SNHG5, SNHG9, SNORA64, SNORD42B,
SNORD43, SNRNP27, SNRPB2, SNX12, SNX17, SNX20, SNX33, SOAT2, SOD1, SP140, SPAG4, SPAG5, SPATA1, SPDL1, SPDYA, SPHK2, SPON2, SPPL2A, SPRYD4, SPRYD7, SPTA1, SQSTM1, SREK1IP1, SRGAP3, SRR,
SRSF11, SSH2, SSR2, SSRP1, STAMBP, STARD4, STARD5, STAT3, STEAP3, STK11IP, STK35, STMN1, STOML1, STRAP, STRIP2, STX1A, SUGP1, SUMF2, SUMO3, SUSD1, SUV39H2, SWT1, TAF1, TAF12, TAF2,
TAF5, TAGLN2, TAMALIN, TANGO2, TAOK2, TAP1, TAPBP, TBC1D10C, TBC1D15, TBC1D16, TBCA, TBCB, TBPL1, TCEAL8, TCEAL9, TCEANC2, TCF12, TCTA, TCTN3, TDRD9, TEC, TECPR2, TEFM, TEP1, TERC,
TESK1, TESK2, TEX10, TFB1M, TFE3, TFPT, TFRC, TGDS, TGFBRAP1, THAP2, THAP7, THEM4, THEMIS2, THOC5, THOP1, TICRR, TIMM17A, TIMM17B, TIMM22, TIPARP, TIPE1, TIPRL, TJAP1, TLR9, TM2D2,
TMBIM1, TMCO4, TMCO6, TMED1, TMEM101, TMEM107, TMEM128, TMEM134, TMEM158, TMEM161A, TMEM170A, TMEM179B, TMEM18, TMEM192, TMEM209, TMEM218, TMEM230, TMEM234, TMEM237, TMEM242, TMEM256, TMEM41B, TMEM60, TMEM70, TMEM86A,
TMEM87B, TMEM9, TNF, TNFAIP2, TNFRSF12A, TNFRSF13C, TNPO2, TNPO3, TOB1, TOE1, TOMM34, TOMM7, TONSL, TOP1, TOR1B, TPMT, TPST2, TPT1, TRAF2, TRAFD1, TRAP1, TRAPPC2, TRAPPC4, TRIM16, TRIM25,
TRIM41, TRIM58, TRIM8, TRIOBP, TRIP13, TRIP4, TRMT10B, TRMT10C, TRMT2B, TRMT5, TRMT61A, TRMU, TRNAU1AP, TRNP1, TRNT1, TROAP, TRPC4AP, TRPV2, TSACC, TSEN2, TSEN54, TSLIG3A, TSPAN14, TSPAN3, TSPAN31,
TSPAN8, TSPYL1, TSPYL3, TSR1, TTC1, TTC27, TTC28, TTC38, TTC4, TTC5, TTPAL, TUBA1C, TUBB2B, TUBB3, TUBB4B, TUBE1, TUFT1, TUSC3, TUT7, TVP23B, TXNRD2, TYK2, U2AF1L4, U2SURP, UAP1L1,
UBA3, UBA52, UBAP1, UBASH3A, UBE2E1, UBE2H, UBE2V2, UBIAD1, UBOX5, UBR1, UBR4, UBR7, UBXN6, UHMK1, ULK1, UNC45A, UNK, UPF3A, UPF3B, UQCC2, UQCC5, UQCR10, UQCRC1, UROD, USP19,
USP21, USP30, USP8, USPL1, UVSSA, UXT, VASH2, VEGFA, VGF, VGLL4, VIM, VMAC, VOPP1, VPS11, VPS13B, VPS16, VPS37C, VPS41, VPS4A, VPS50, VPS51, VPS53, WARS1, WASHC3, WBP1,
WDHD1, WDPCP, WDR18, WDR24, WDR25, WDR27, WDR35, WDR38, WDR55, WDR59, WDR5B, WDR7, WDR74, WDR81, WDR90, WDR91, WEE1, WSB1, XBP1, XPA, XPO5, XRCC4, XRCC5, XRN1, YARS2,
YIF1A, YIPF1, YIPF3, YJU2, YRDC, YTHDC1, YTHDC2, YTHDF2, YWHAE, ZBTB17, ZBTB21, ZBTB25, ZBTB26, ZBTB33, ZBTB48, ZC3H12A, ZC3H3, ZC3HAV1, ZC3HC1, ZDHHC20, ZDHHC3, ZDHHC4, ZDHHC6, ZEB2, ZFP62,
ZFYVE19, ZKSCAN3, ZKSCAN8, ZMIZ1, ZMYM1, ZMYM2, ZNF394, ZNG1A, ZNHIT2, ZNRD2, ZRANB2, ZSCAN12, ZSCAN22, ZSCAN29, ZSWIM3, ZXDC

Experiment (factor, cell type, genome): TBP MELCELLLINE MM9
